Organism: Homo sapiens
Source: Enrichr library BioPlex 2017
Set type: proteins that physically interact with the named protein or belong to its complex
Resource: http://bioplex.hms.harvard.edu/

Genes (23):
AKT3, AURKB, AURKC, CDK11A, CDK13, CDK18, CDK3, CDK4, CDK7, CDK9, CLK3, FKBP4, FYN, GBP2, ITK, MYLK4, PCBP1, PDIK1L, PSKH2, SMYD3, STIP1, STK11, STK35

Gene set: HSP90AB1
